Relations of Homo sapiens PER1 in curated interaction databases, through Pathway Commons

PER1 interacts with AP2M1 (IntAct/BioGRID) [PMID 26186194, 28514442, 33961781]; APBB2 (IntAct) [PMID 32814053]; ARHGAP25 (IntAct/BioGRID) [PMID 26186194, 28514442, 33961781]; B4GALT2 (BioGRID) [PMID 33961781]; BAG6 (IntAct) [PMID 32814053]; BBS7 (IntAct/BioGRID) [PMID 28514442]; BCAR1 (BioGRID) [PMID 33001583]; BCAT1 (BioGRID) [PMID 26186194]; BCLAF1 (BioGRID) [PMID 33961781]; BMAL1 (DIP) [PMID 23503662]; BMAL2 (IntAct/BioGRID) [PMID 28514442]; BMT2 (IntAct/BioGRID) [PMID 28514442, 33961781]; BRK1 (IntAct) [PMID 32814053]; BTG1 (BIND) [PMID 15674337]; BTRC (BioGRID) [PMID 15917222, 17463251]; CASC3 (BioGRID) [PMID 33961781]; CASP6 (IntAct) [PMID 32814053]; CCDC57 (IntAct/BioGRID) [PMID 24722188]; CCT7 (IntAct) [PMID 32814053]; CDC45 (BioGRID) [PMID 33961781]; CRY1 (IntAct/BioGRID/HPRD) [PMID 10531061, 12782655, 23555304, 25756610, 26186194, 28514442 and 1 more]; CRY2 (BioGRID/HPRD) [PMID 12782655, 23555304, 25756610, 33961781]; CRYBB3 (BioGRID) [PMID 33961781]; CRYBG2 (BioGRID) [PMID 33961781]; CSNK1D (BIND/IntAct/BioGRID/HPRD) [PMID 11165242, 15800623, 28514442, 32707033, 33961781].
PER1 interacts with CSNK1E (IntAct/DIP/BioGRID/HPRD) [PMID 10848614, 15917222, 16790549, 23455922, 23555304, 26496610 and 3 more]; CSNK1G2 (BioGRID) [PMID 15917222]; CSNK2B (BioGRID) [PMID 23555304]; CTAG1A (BioGRID) [PMID 33961781]; CTAG1B (BioGRID) [PMID 33961781]; DELEC1 (BioGRID) [PMID 23555304]; DQX1 (IntAct/BioGRID) [PMID 28514442, 33961781]; DRC3 (BioGRID) [PMID 33961781]; DUSP16 (BioGRID) [PMID 33961781]; EEF1D (IntAct) [PMID 32814053]; EIF2S3 (IntAct) [PMID 32814053]; ERN1 (IntAct) [PMID 32814053]; F12 (BioGRID) [PMID 33961781]; FBXL3 (DIP) [PMID 23503662]; FBXW11 (BioGRID) [PMID 15917222, 25515538]; FGFR3 (IntAct) [PMID 32814053]; FKBP1A (IntAct) [PMID 32814053]; FOXK2 (IntAct/BioGRID) [PMID 25609649]; GATD1 (IntAct/BioGRID) [PMID 28514442, 33961781]; GFAP (IntAct) [PMID 32814053]; GFOD1 (IntAct/BioGRID) [PMID 26186194, 28514442, 33961781]; GPR156 (IntAct/BioGRID) [PMID 28514442, 33961781]; GPRASP1 (HPRD) [PMID 11597585]; GPRC6A (BioGRID) [PMID 26496610]; GRIN2C (IntAct) [PMID 32814053].
PER1 interacts with GRK4 (BioGRID) [PMID 33961781]; GRN (IntAct) [PMID 32814053]; GSN (IntAct) [PMID 32814053]; GTSE1 (IntAct/BioGRID) [PMID 26496610]; HIF1A (HPRD) [PMID 11726537]; HRAS (IntAct) [PMID 32814053]; HSPA2 (IntAct) [PMID 32814053]; HSPB1 (IntAct) [PMID 32814053]; INF2 (BioGRID) [PMID 33961781]; JPH3 (IntAct) [PMID 32814053]; KBTBD7 (IntAct/BioGRID) [PMID 28514442]; KIF1B (IntAct) [PMID 32814053]; KLF11 (IntAct) [PMID 32814053]; KLHL34 (BioGRID) [PMID 33961781]; KLHL40 (IntAct/BioGRID) [PMID 28514442, 33961781]; LARP1B (BioGRID) [PMID 33961781]; LTB4R2 (IntAct/BioGRID) [PMID 28298427]; MAX (BIND) [PMID 12808131]; MCC (BioGRID) [PMID 33961781]; MYC (BIND) [PMID 12808131]; NISCH (BioGRID) [PMID 33961781]; NPAS1 (BioGRID) [PMID 33961781]; NPRL2 (BioGRID) [PMID 33961781]; NUPR1 (IntAct) [PMID 32814053]; NXF2 (IntAct/BioGRID) [PMID 28514442, 33961781].
PER1 interacts with NXF2B (IntAct/BioGRID) [PMID 28514442, 33961781]; P4HB (IntAct) [PMID 32814053]; PADI6 (BioGRID) [PMID 33961781]; PAIP1 (BioGRID) [PMID 33961781]; PAIP2 (BioGRID) [PMID 33961781]; PAXIP1 (BioGRID) [PMID 22990118]; PER2 (IntAct/DIP/BioGRID/HPRD) [PMID 10848614, 16790549, 20360068, 26496610, 32296183, 33961781]; PER3 (BioGRID/HPRD) [PMID 10837028, 33961781]; PIPSL (BioGRID) [PMID 33961781]; PLEKHG7 (BioGRID) [PMID 33961781]; PLP1 (IntAct) [PMID 32814053]; PNMA1 (IntAct/BioGRID) [PMID 32296183]; PPM1M (BioGRID) [PMID 33961781]; PPP2CA (BioGRID) [PMID 33961781]; PPP4R1L (BioGRID) [PMID 33961781]; PRKACB (BioGRID) [PMID 26186194]; PRPF40A (IntAct) [PMID 32814053]; PRPS1 (IntAct) [PMID 32814053]; QPRT (IntAct/BioGRID) [PMID 26186194, 28514442, 33961781]; RAB3GAP1 (BioGRID) [PMID 33961781]; RAB3GAP2 (BioGRID) [PMID 33961781]; RAD18 (BioGRID) [PMID 33961781]; RAN (IntAct) [PMID 32814053]; RBPMS (IntAct/BioGRID) [PMID 24722188, 25416956]; RFPL4B (BioGRID) [PMID 26186194].
PER1 interacts with RFXANK (BioGRID) [PMID 33961781]; RIPOR2 (BioGRID) [PMID 21988832]; SARS1 (IntAct) [PMID 32814053]; SKAP1 (BioGRID) [PMID 26186194]; SKP1 (DIP) [PMID 23503662]; TEX264 (IntAct/BioGRID) [PMID 26186194, 28514442, 33961781]; TIMELESS (HPRD) [PMID 9856465]; TNS2 (IntAct/BioGRID) [PMID 25814554]; TOP3B (BioGRID) [PMID 35748872]; TRIM25 (BioGRID) [PMID 29117863]; TRIM33 (BioGRID) [PMID 31753913]; TRIP6 (IntAct/BioGRID) [PMID 32296183]; TXNIP (IntAct/BioGRID) [PMID 28514442, 33961781]; UBQLN1 (IntAct) [PMID 32814053]; UBXN6 (BioGRID) [PMID 33961781]; UPF1 (BioGRID) [PMID 33961781]; WFS1 (IntAct) [PMID 32814053]; XPO1 (BioGRID) [PMID 26673895]; ZNRD2 (IntAct/BioGRID) [PMID 28514442, 33961781].
PER1 is in a complex with CRY1 (IntAct) [PMID 14681455, 23887727]; CRY2 (IntAct) [PMID 14681455, 23887727].